# thrombophilia due to HRG deficiency

Organism: Xenopus laevis
Source: Alliance of Genome Resources disease annotations
Evidence codes: IEA electronic annotation

A thrombophilia characterized by decreased histidine-rich glycoprotein (HRG) plasma levels and a tendency to develop thrombosis that has material basis in heterozygous mutation in HRG on chromosome 3q27.3.

Associated genes (1):
- hrg.L (histidine rich glycoprotein L homeolog): implicated via orthology, IEA based on HRG (Hsa)

Identifier: DOID:0111903
Synonyms: hereditary thrombophilia due to congenital histidine-rich (poly-L) glycoprotein deficiency; hereditary thrombophilia due to congenital HRG deficiency; HRG-RELATED CONDITION; THPH11; thrombophilia due to elevated histidine-rich glycoprotein; thrombophilia due to histidine-rich glycoprotein deficiency
Parent terms: is a autosomal dominant disease; is a thrombophilia
